# spine apparatus

Organism: Bos taurus
Source: Gene Ontology annotations
Aspect: cellular component
Evidence codes: IBA biological aspect of ancestor

A specialization of the endomembrane system found in some classes of dendritic spines consisting of two or more closely apposed lamellae with interspersed electron dense material. The endomembrane component is continuous with the smooth endoplasmic reticulum.

Genes annotated directly (1):
- SYNPO (synaptopodin): is active in, IBA

Identifier: GO:0097444
Parent terms: is a membrane-bounded organelle; part of endomembrane system; part of dendritic spine
